GO term: carnitine shuttle
Species: Bos taurus
Database: Gene Ontology annotations
Description: The transfer of acyl groups to and from acyl-CoA molecules to form O-acylcarnitine, which can exchange across the mitochondrial inner membrane with unacylated carnitine.
Identifier: GO:0006853
Parent terms: is a long-chain fatty acid transport; is a intracellular lipid transport; is a fatty acid transmembrane transport; is a mitochondrial transmembrane transport
Aspect: biological process
Evidence codes: IEA electronic annotation

Genes annotated directly (1):
- CPT2 (carnitine palmitoyltransferase 2): involved in, IEA
